# H3K4me3 GM12875 hg19

Organism: Homo sapiens
Source: Enrichr library ENCODE Histone Modifications 2015
Set type: genes marked by a histone modification in a cell type, from ChIP-seq
Resource: http://genome.ucsc.edu/ENCODE/downloads.html

Genes (2000):
P3H4, P4HA2, CH25H, PSME3, TGFB1, HEG1, LEPROTL1, TLCD5, WDR11, ELF4, TREML2, DTD1, PJVK, APOLD1, ARRB1, RO60, C6orf62, FASTKD2, IDI1, FBXO4, YJU2, C12orf42, CD274, MIR18A, RNF40,
ARFGEF1, PDXDC1, KIAA0319L, PDE8B, C1GALT1, TOM1L2, RNF150, ZNF620, RSPH3, OSBP, KISS1R, LINC02913, NIM1K, NF1, H2BC12, MAPKAPK2, AGPAT1, PELO, MCM7, NAT14, SOX12, CFAP36, CDHR1, ALKBH5, ITGA2,
SNORD74, LINC01138, PANK2, WDR36, IKZF1, SP3, LOC344967, CDCA7, SNORD80, HDHD3, MIR4523, RBM12B, PPM1E, CDH17, FSTL3, UGT8, NSMCE2, INTU, TLL2, ZNF280B, C1R, FKBP9, LOC340544, KCTD11, C1QTNF2,
LYRM4, NBPF1, LAMA3, SMOX, LOC100125556, SGK3, IDUA, ELOVL3, GKAP1, COL4A3, REEP6, SNORD54, SUGT1P1, CSRP1, KCNAB2, ING5, SYN1, MIR20A, ACTR5, FBXW8, SEC23B, KAT6A, PLEKHO1, LDHD, FDX1,
ABCC3, ZBP1, FZD2, STEAP1, CDKN2B-AS1, SERPINH1, TMEM123, SLIRP-OT1, MAPKAPK3, SERHL, ABITRAM, LOC643339, DOT1L, EIF2AK4, IKZF3, GPRC5A, ZNF331, FAM86B1, DDX1, AOX1, MCTS1, LRR1, RIPK4, XKR6, SNORD15A,
RIBC1, VAV3, COPS6, CGGBP1, CIDECP1, NUDT7, TCHP, TMEM97, CHCHD1, CCDC14, GPR3, BAHD1, LOC400940, GALNT6, ANKRD35, PDE6D, FADS2, PHF21A, AP1S3, ZNF286B, MIR4426, H2BC26, KCNJ11, TTC4, FCRL5,
NAP1L1, DNAAF6, MRPL48, TRAF3IP2, LOC100506874, CDON, ITGA3, NADK, ST3GAL6, ARPC4-TTLL3, SNORD43, PIK3CD, C7orf57, MZT2B, HAGHL, DNM1, RNF19B, DIRAS2, C17orf107, ZNF274, TMEM177, HS3ST3B1, HEXIM2, APOBEC3D, PLXNC1,
ASTN2, KHDRBS3, RNF215, MIR9-2, PDGFRB, PRPF31, ZNF252P-AS1, IQSEC1, FAS-AS1, MAT2A, KIAA0586, PLK2, RDH14, JOSD2, ZMYND12, JMJD4, RAMP2, SNORD60, GALNT16, ZNF625, ZNF580, ISG20L2, DUT, WASHC2A, SMAD3,
ZNF581, SOBP, PTPRG, GPATCH4, PTGER4, DCAF6, B3GALT4, DIXDC1, GSTCD, TMEM145, PPP1R9A, MZT2A, PIP5KL1, MIR19B1, ADNP2, JDP2, THAP8, COQ6, MNX1, PTPN21, SLC35G1, SELENOM, SNX21, MIR4767, TOE1,
SPATA33, HLA-DQA1, DPYSL3, PRMT2IP, P4HTM, PIGS, STEAP2, TMEM198B, SEPTIN3, SEMA3C, TBCD, SNORA14B, LOC375190, MDH1B, PSCA, LNPEP, DIS3L2, UBAC2, COG6, PAIP1, CLEC2B, DHRS4L1, SUMO1, AP5B1, LINC00115,
PLSCR3, ENSA, ZNF586, MIR4505, CBY1, MICOS13, ELP1, GABPB1, RBCK1, SLC16A11, MIR3661, FABP5, CKLF, TXLNB, PLEKHG2, ZNF214, MACROD1, C11orf91, NRG2, SLC29A1, SLC5A6, EIF3L, TYW1, MGC16703, HES7,
ZNF703, DISP3, B3GALT6, MIR4784, OASL, DUSP23, LHX2, HOXD11, MOB4, NPDC1, P3H2, PALS2, RPL23AP82, ISL2, DNAH7, LOC100134868, H4C8, STK17A, ZNF641, ZSWIM6, BEND3, SLIT1, FUNDC2, LYPD5, UFD1,
MIR31HG, ANO5, UBTD1, RASGRP2, VPS37A, KAT2B, HSD52, SV2C, F11R, LOC400027, ZNF264, MVP, C1QTNF1, ARHGEF11, DLX1, PTBP2, DNAJC24, CISH, ABT1, BPTF, FKBP4, KDM4B, LOC648809, LENG1, TNRC18,
TNFSF13, LOC100240735, SNORA71E, LOC284385, ITM2C, CORO1A, SNORA71D, TTC23, AUTS2, ITGAV, PEX13, LOC100505715, CITED4, SOX7, HCN3, IFNLR1, GSTM2, DLEC1, TUBB6, AQP11, MCIDAS, SHE, NFKB1, GNAQ, KRABD4,
CHMP4C, LTBP3, MRFAP1, ZNF595, RAB36, CKLF-CMTM1, SUGP2, FOXJ1, C16orf46, CCDC157, TRIM7, PRSS35, PLEKHH2, BAK1, CLPX, KCTD12, SERF2, ZNF263, JARID2, TACO1, SEMA6A, CEP250, SCCPDH, EIF3F, PRR16,
LOC100506660, RCBTB2, TBC1D30, TMEM91, UTP3, LOC148709, TRIM2, SNORD35B, SLC25A36, ZBTB44, NT5C3A, NUP160, YPEL1, KIF1B, ENPP5, ATF7, RAMP3, BMPR2, TTC23L, RESF1, BSG, RAD17, MPHOSPH8, MLST8, PPP4R3A,
RPS19, PELI2, WWC1, LOC100859930, MLNR, GPR161, TOB2P1, SPIRE1, SMIM10L2A, NQO2, USP25, CNTNAP1, STK3, FAM114A1, CDK2AP1, ZDHHC21, LOC100506451, FAM89B, CSF1, HPCAL4, PTRHD1, NELFA, CABYR, C22orf15, OCRL,
CXXC1, MX1, IQCH, SHISA3, TLK2, MANSC1, RAB13, ZNF771, VPS4A, COLGALT2, FAM43A, TMEM140, ZFP64, PON3, DDX11, LOC100134368, ULK1, C2orf72, C15orf62, ZNF276, COPA, POLD2, NUDT17, SBF2, LRRC8C-DT,
DDX12P, ALKBH7, LOC439994, TIGD7, TMEM86A, ZNF707, LOC100507462, LRRC45, PSMD13, POLR1H, ITGB5, RTKN2, KCNA3, UBASH3B, PITX3, CCDC6, CCDC146, FEM1B, ZNF385A, MIR574, MROH8, KCND2, POU2AF3, NFATC4, MIR1260B,
PCIF1, DVL1, ITGA5, TBC1D1, DHX9, KCTD14, TMT1B, MAPKAPK5, SNORD28, C1orf74, GPALPP1, DICER1, MIR636, ZNF829, ZIK1, OPLAH, SFSWAP, EXO1, ARHGAP42, CCNT1, ZNF726, IPO13, ZNF827, SKIDA1, CENPN,
NDUFV2, SUGT1P3, ALOX5, LTK, CSRP2, KCTD19, BMP2K, LOC285540, POMK, RHPN1, LOC728392, FAM185A, CNN2, CNTLN, SNORD88C, EPS8, CFAP20DC, DNAAF11, SYT1, ZNF697, PABPC3, NTAQ1, TLR2, LOC100507173, FOXN3,
ZNF710, TSPAN31, CTSF, KANSL3, NDUFC2-KCTD14, RTCA, TMEM165, FAM53C, ZNF606, IAH1, CLDN11, ATXN7L1, ECHDC3, LCOR, SNORA78, ATP10D, CCT2, RAB33A, ACOX3, CERS2, SUGT1, PRKCH, PCYOX1, NEMP2, MLEC,
TM2D1, BMP8B, VCAN, LOC100287944, IL10RB, MADD, SLC4A1AP, RAB19, SPRED1, MYADM, ZNF347, CNKSR1, CYB5D1, ADPRH, STXBP4, IGF2BP2, MOB1B, CDC123, ZKSCAN8, POLR2J2, AFAP1L2, MARCHF9, USP18, MAP3K20, FYTTD1,
LOC100505483, NAGK, ARID2, LOC389791, GSTK1, LOC400752, MOB2, LHX4, HEYL, LINC00240, PPP1R37, FAM78A, RAB40B, TACR1, FAM169A, RAB40C, LOC646851, LACC1, GGA1, F2RL3, UBR2, ZGPAT, SLC12A8, INPP5A, VPS37C,
DARS2, CSRNP2, CCSAP, SVIL, ZCCHC3, KLHL27, ZNF283, DPY19L3, ADAMTS7, UBN2, ZC3H11A, TMC7, LRP11, ZNF417, NFE2L2, TGS1, EPC2, LOC100616668, LOC374443, LOC389765, SYPL1, CAV1, ZNF623, TMEM234, EWSR1,
LOC283089, RANBP1, C1orf21, THAP7-AS1, SPIB, HEXD, PKIA, USP5, ASAP3, CDK11A, NKG7, EXOC4, ACTN1, EBI3, WBP1, CDS1, PGD, TMEM117, GLYCTK, CCDC78, UBQLN1, DNAH14, NCOA2, ARHGAP11A, SHFL,
LSM11, ZNF155, HIVEP1, SNORA44, TYW5, PISD, MYLK-AS1, ZCRB1, TNFRSF14, SPATS2L, PLOD2, FBXL19, ARHGEF26-AS1, LOC286002, CUL1, SIMC1, H4C3, AXIN2, NEK6, TDG, MIR3124, LINC00339, LOC645513, SLC1A1, TMEM130,
ING1, GARS1, LOC440434, MIR152, SMG9, PCSK5, EEF1DP3, SEPTIN7P9, ATF4, NNT, RAB11FIP3, MRPL13, ST6GAL1, ASXL1, RNU6ATAC, VPS33A, FOXK1, HTT-AS, B3GALNT2, GFPT1, MB21D2, AK5, IL10RA, ANKEF1, ZFHX3,
ZNF787, HEXIM1, MED24, MIR663A, ANKLE2, FOSB, ZNF774, MTARC2, DLX2, TRIM22, STK11IP, WASH2P, BOD1L1, GLT8D2, QRICH1, CCDC77, BRD3, MYO18A, DNAAF2, SNORD61, ZC3H7B, SNORA48, ABHD4, SPCS1, LDB1,
TMEM14A, ZSCAN31, NUP153, ATP1B2, RND3, ST7, C1orf220, ZNF416, BMPR1A, GLUL, APOM, TRIM46, ADGRV1, LOC100630918, PPP1R13L, H1-10, PPP1R12A, PIERCE1, ZNF658, IMP4, USP45, DMXL1, LOC646903, ANKMY1, HDAC4,
ACOXL, SEPTIN10, DIPK2A, UFC1, ZNF446, CFAP206, LRIG1, DTX3L, ABHD17C, MLF2, UCK2, CLPSL2, CAPRIN2, NIPA1, ABCB10, ZNF33B, PRICKLE1, NEURL3, DDX39B, KCNMB2, NAPSB, COL6A4P1, C9orf163, YLPM1, TRMT11,
MIR1204, FBXO32, TM6SF1, DDX5, CRY1, MRC2, DLST, OSGIN1, LRTOMT, POU2AF1, ATP5ME, DIP2A, FAM161B, SNORA37, ZSCAN25, CYB561D1, ITGB2, SLFN11, H2BC13, ACOT12, ARID1B, PAK6-AS1, SNORD12C, FBXW7, LINC01816,
SORD, LZTR1, SAMD9L, SOX2, ARMC2, PSMD14, DTX4, WHAMMP3, SLF2, PDCD1LG2, MAIP1, SCYL3, MELK, LOC654433, TUG1, RABL2B, ZNF223, ATG16L2, LOC100128292, CEP78, SHOX2, NIPSNAP3B, IRAG2, SLC2A1, NOTCH2NLA,
TIRAP, MON1B, LBX2, SMARCA2, MLF1, LOC100506190, ATP12A, ATL1, LOC401052, RNF138, HIP1R, SRSF6, LYPD6B, C1RL-AS1, LOC728723, TICRR, LOC100505687, IDE, SNORA80B, SCIN, ADORA2B, ADD1, MATR3, NOP58, BBS9,
KIF26B, ZNF154, CTDP1, KIF20B, CFAP298, CDH2, ZNF568, CFAP69, BCL10, ZNF257, CENPT, BTAF1, ZNF449, ARHGAP33, YWHAQ, PMS2P1, C1orf53, ETV3, MMS19, LOC100286938, ERAP1, BARD1, C6orf147, FAM219A, MOCOS,
LRRC1, CCDC24, IER2, RELB, MYOF, NSUN4, NRDE2, WDFY4, CPED1, RTL6, NHLRC3, SNORD100, HES1, GFRA3, ARID1A, SFXN3, DNAH10, ISY1, XK, KMO, SDF2, ACVR2B, DACH1, DLL4, THEM4,
SNAI1, ARRDC2, PFN4, FAM222A, LOC100507218, CHMP2B, SLC25A4, GPR176, MIR3621, OPRL1, LOC100507466, GPR183, OIP5-AS1, RPL39, TNFAIP3, DCDC1, RITA1, GPR150, TGOLN2, DPH6, C16orf54, CATSPERE, LOC100507557, LIG3, STK16,
CCDC142, LOC400891, IL4R, TMEM158, CFP, TLCD4-RWDD3, COPS8, INHBC, PDE8A, GTF3C6, ABCA1, IGFLR1, MIR130B, ANKIB1, SEC61B, AMD1, CDKN2B, ZFAND3, PCDHGB7, EIF2S1, ARHGAP10, TTC9, GRB7, HTATSF1, H4C1,
PLOD3, PTPN6, CNNM2, RUSC1-AS1, PYGL, F3, MXD4, ALDH2, LINC02694, RUBCNL, RUNX2, TAF5, SLC2A13, EGFEM1P, SV2B, OXCT1, FAM111A, PIGB, RPRM, SPDYA, UNK, CD300A, PDE5A, PHB1, ST13,
FAM234A, ARMCX5-GPRASP2, CECR7, HMGA2, RAI1, PLA2G15, OTULIN, TRAPPC11, LOC100379224, EFNA4, BBS5, FAHD1, CLN5, SLFN12L, CAMK4, CCDC22, COL19A1, TMEM167B, NPPC, GOLM2, TEDC1, CFAP91, ZNF322, MIR423, SLAIN1,
DEXI, MAML3, BTBD8, ZBTB45, CIMIP5, SEPTIN2, ARL8B, CORO7, PIP4K2B, RNF144B, FEZ1, TBC1D7, SOWAHD, SNRPC, CHST11, DYNLT3, HIPK3, LOC100129387, CCT6A3P, TTC29, TRAIP, CHCHD10, ZNF572, MAFB, ZNF362,
SNX20, WBP1L, BCKDHA, ZNF252P, DDX50, OAZ1, SH3GL3, CCDC39, RPS9, GLB1L, LENG8, SNORA50C, PLEKHH1, QNG1, GIPR, SIRPA, UBXN11, CADM2, RBM20, SH3YL1, PTGES2, FABP5P3, BATF3, MCF2L2, FUT2BP,
ZNF625-ZNF20, SNORA10, FBXO11, LOC100132352, DHDH, KHSRP, COL4A4, MRPL40, TMEM11, NPY1R, MIR21, RUNDC3A, PHKA2, GABPB2, LOC284408, CD44, ZNF460, GJC3, KCNK6, MYBPC2, ZSWIM2, ZNF844, CNOT7, FAM117B, AKAP13,
SHROOM1, HOXA13, GNG5, ZXDA, ZNF821, THOC7, RANGRF, TBC1D10C, SNORD16, SNORA9, ABHD12B, PDE7A, KPNA2, CYP46A1, ZFP36L1, STK33, ZNF814, ADGRG6, RNF138P1, VWA1, LGALSL, VPS51, PPP6C, PSMB2, ATXN2,
KLF7, ZNF587, VPS9D1, ADAM9, CXCL3, PAICS, UBE2E2, FBXL2, TNFRSF10A-DT, SH3TC1, SLC35F1, KAT6B, EPCIP-AS1, NDUFA11, UXT, CT62, UQCRFS1, MYO5B, TSGA10, GAL3ST4, LRRC61, SCAI, ZNF2, LLGL1, LOC100131434,
PDCD1, CPQ, DHX30, SMIM3, YIPF6, POLR2J3, FAM120A, EVC, CMKLR1, KCNH3, DRC9, ST6GALNAC2, ZRANB3, ISM1, PITPNC1, SF1, ICA1L, MIR1248, DPY19L2P2, GSTP1, MYNN, TRABD, PPP2R3C, STYK1, GAB3,
GCLM, LYSMD2, SLC35E2B, MIR615, EPB41L4A-AS1, PGAM1, SNORD50A, FRMD5, IFIT3, TYW1B, GPT2, RIOK3, CCDC186, SLC12A5, VSIG10, TMEM74, TENT4A, MAPK6, ZNF133, PATJ, ST20-AS1, CRIM1, PIK3CD-AS1, SACK1G, IRAK3,
RRAGD, ALG9, NRG4, BCL3, IFIT1, AXIN1, TMEM18, DCAF13, MIR4449, CYP1B1, EML5, CTNNA1, TTLL9, LAT, GCSH, CKAP4, MIR4754, H2BC21, ZNF850, CTDSP1, HS3ST1, SNORD75, PHLPP1, DBIL5P, ASCC1,
MANEAL, GPN3, ZNF765, GEMIN2, QKI, LOC641298, LOC100506930, EPDR1, PDCD5, INTS4, PRR18, MIR212, CAMK1, EPHB6, EPN2, SF3B4, LOC100130950, MDGA1, BRPF1, CFAP263, MIR4787, BTBD9, GMPR2, H1-0, PACS2,
TBC1D14, SWSAP1, TOMM70, CMAHP, ZNF501, LOC100507346, LOC100499466, TNFRSF10D, UCHL3, ALG14, TVP23B, NAA38, USF2, TTC31, ABCA2, PNMT, ZDBF2, CTPS1, BAMBI, ZNF134, HSPB6, ACP5, BCAT2, SET, EIF2S2,
TRIB1, SPNS3, GUSBP4, IL10, LRFN2, KLF15, CCNO, EDARADD, ACY1, PDIA3, NUDT9, ATP8B3, LOC402160, MED30, SLC2A12, GATC, MTRF1L, EIF1AX, SNX25, SLC71A3P, HMGN4, C5orf22, NOL3, SNORA16A, APEH,
ACTA2, CCPG1, CFAP68, ATP8B2, MYD88, MIRLET7I, TUBG2, PEF1, RGS6, ST8SIA5, NUDT11, MAPK7, STAG3L4, HAR1B, PAX5, TSPO, AMOTL2, ARHGAP29, RHOC, MYL12B, PRRG4, ACTL10, RLN2, TAF6, ZNF544,
APOBEC3B, ZC3H12C, ELMO1, FBXO7, TWF1, MIR17, LOC254099, WASHC5, RPL32P3, LRCH3, BBC3, APP, TYRO3, FAM174A, UBLCP1, FRS2, H1-10-AS1, NDUFC2, MACC1, HTRA4, TAFAZZIN, NTRK2, LOC440700, JPH4, TTLL11,
CEMIP2, NRIP1, CTF1, LOC728730, MBD6, RAC1, FAM91A1, EBF1, CTR9, ANKRD11, NEXN, F2RL1, DYNC1I1, RAB4A, ZNF696, SNORA24, ZNF628, TMEM64, CARD10, FMNL1, AGBL5, SP9, OR2L13, PHKA1, DNAI1,
ZNF516, AGO2, PCDH9, CRYBB2P1, PTDSS1, JPH1, NT5M, WDR13, PRKCE, RUNDC3B, DNAJC7, MAST2, HAAO, BRWD3, SNORD30, ELOVL5, EMC1, LRRC75B, LOC100499177, CDK2AP2, RABEP2, ELAPOR1, SPSB1, GPR160, PLBD1,
COA6, HCG18, TNFRSF10B, PBX4, SNORA81, PROS1, ENO1, CLN3, MFSD11, ZNF630, SNORD87, GGH, KLHL17, PLEKHA2, PCDHGB2, BCL6, GOLGA4, UBE3B, PPP2CB, ZNFX1, ADAM23, PCDHGA7, YTHDF2, AQP3, LIN7A,
WWC2-AS2, TMEM98, FBXO45, DLL1, PYGO2, ANKRD34A, RBMS2, JADE2, EED, MT2A, OGFOD1, SNORD46, TRMT44, FJX1, EIF5A, RNF123, LINC-PINT, CDK11B, PFKP, H2BC6, ADGRE5, ENOX1, AP1AR, HAGH, EXTL2,
PIGV, SNORD93, FHIP2B, ACTMAP, LOC283194, LOC100506409, STXBP5, RALGAPA1, NICOL1, MTAP, SNORA21, ZSWIM1, SLK, GLIPR1L1, PCOLCE2, SPAG16, ZNF688, ONECUT1, FARS2, FAS, RAET1K, SNORA64, ZHX1-C8orf76, TRIM28, SEC22C,
WDR87, CNPY3, MEIG1, MDM2, ITSN2, SRSF8, HCFC1, TET1, SNORA3A, PARP14, RSAD2, SNORD76, MIXL1, HAPLN3, IFT38, ALDOC, PLAAT5, LURAP1, H2BC18, TERF1, KCNN2, ASAH2B, HSPA12A, ACOX1, DENND2D,
TEX9, PPHLN1, SNORD104, NHLRC1, SETD4, TRAF5, MIR365A, PCMT1, TRNP1, PTPN11, EPHA4, PELP1, KIAA0319, APH1A, ITGAX, SLC25A10, LOC442421, STPG2, TSPYL2, ATP23, WNT3, SNCAIP, LOC284080, PSMB8, ZSCAN21,
FAHD2B, METTL25, ADA, SLC16A5, ZNF671, CNOT9, LOC729234, GTF2A1, TUBB4A, SDHAP1, TCIRG1, TNS2, TRPA1, LETM2, LRBA, THAP4, CPEB2, MIR4710, B4GALNT1, CDC20B, GPR107, ZNF718, TRAF7, FHIP1A, RIMS1,
LOC100507589, AP5S1, NME3, CHGB, SH3BGRL2, EMP2, RYBP, RAPGEF3, LARP6, DNAH3, FRY, RABL2A, TPP2, TNFRSF21, KLHL18, CILP2, HIGD2A, ITPRID2, SETD2, DR1, NGRN, C3orf80, ZNF543, ZFYVE21, DSP,
MCMDC2, ZNF334, JHY, ACAD11, PIP5K1B, UMODL1, PPP1R7, CUL3, DRAM1, GAS7, HIPK1, SNORA17A, RASA4, NPRL2, CCRL2, FAM174B, SRP9, SSTR2, ZBTB37, NIPSNAP3A, EFHD1, SNORD55, TTC21A, GARIN5A, SLC35A1,
TRMT61A, MRNIP, TBCK, SLC15A3, COPG2, FAM86FP, XKR8, SNORD12, CRYZ, TMEM201, MIR3678, TBX21, PAM, LIN9, FAM86C1P, BATF, RNF146, FNBP1L, ARIH2, NRP2, HCST, GIMAP5, CCDC63, PPP2R3A, SNORD18A,
AS3MT, ZNF335, ISY1-RAB43, HIBCH, ENDOG, LOC728024, MTFP1, ARMCX2, DLG4, TMEM131, MCAM, SPTSSB, DLAT, KIF7, HOXB9, C3orf52, NOPCHAP1, USP46, FMO5, FAM53A, CABP1, MASTL, PLCL1, CCDC141, MTBP,
GPR137, SPPL2A, IFT70B, IKBIP, MIR1292, RPLP1, UBN1, MRTO4, LRATD2, ARL6IP4, MEIOC, TCTN1, DPH3, WDR70, GALT, PIGT, CLCN4, MARCHF6, ZNF783, CFL1P1, ZNF286A, DRC8, PDCD10, PRKACA, NR2C2,
XKR4, PAK1IP1, THUMPD3, LEKR1, SNORD68, CLOCK, NAGLU, PICK1, CLDN1, NAPEPLD, HID1, ABCE1, LOC286367, FBXL15, GNG8, MIR4466, AIMP2, CLSTN3, NFATC2, TMEM268, OXA1L, MAP3K1, SNORA63, TAGLN3, CCDC102A,
PCM1, SNORD59A, HMG20A, SP110, MRI1, RIMS2, TGM2, MLLT6, SLC35F5, DIS3L, GBE1, KCNQ5, CKAP2, BCL7A, DUSP15, IPO8, HTRA2, HYKK, PBRM1, FZD9, ZNF570, ZMYM4, LRRC32, WNT2, CCSER2,
NR2F6, OPRK1, NRN1, DEPDC1B, SLC22A5, UFSP2, ODAD4, FBXO41, DHRS4, ARL6, TAF9, PTPRJ, CAPN1, ZNF141, ST6GALNAC3, MRRF, MOXD1, ZNF22-AS1, PDE3A, GTF2I, NCAPH2, SLC35F2, LOC285626, CNOT2, ATP6V1H,
GPN1, CTDSPL2, LHX1, ADIPOR1, MESP1, SLC4A11, RAE1, MEX3A, VWDE, KCTD21, RAD51AP2, PIEZO2, CR1, MEGF9, BYSL, CDK13, HRAS, CAPN5, ADI1, SARS1, CPE, DNAJC14, MYO5C, YWHAH-AS1, MIR17HG,
TIMM17B, MYO1F, HSD17B7P2, ARRB2, SAMD15, LINC00494, ZMYND11, SLC52A2, KIF3C, KIF9, KBTBD3, TRPC3, PAK1, UBE2E3, RPL27A, TMEM109, NRXN3, ATOSA, FGF8, DALRD3, RNF135, FBXL6, SNORA26, LOC100507401, HSD17B4,
SLC25A14, MICAL2, MAP3K10, OAZ3, METTL24, TFAP2E, FZD1, ORAI3, PALD1, GDF7, REXO4, SGPP2, LATS1, CDKN1C, ANKRD18A, MIR1915HG, SPN, INKA2, NRIP3, DSG2, CEP70, ARPC4, FIBCD1, TRIAP1, FAM86DP,
MIR760, VAMP3, TUBA4B, RNF38, DCPS, NUP62, CMTM8, SLC35A5, LAMTOR5, LOC100505854, CBX3P2, TEFM, SHISAL2A, ERBIN, SLC6A6, FTSJ3, C1orf122, ACOT7, APOBR, JTB, CCDC61, SLC7A7, TRIM16, LOC100134713, SNORD77,
SCAND3, TNRC6B, DLGAP1, DNAJC22, NKTR, SCN8A, YPEL2, TENT5C, RNF103-CHMP3, H4C9, STK39, TAF3, RTL8B, CORO7-PAM16, GAS2, SNORD38A, NFIA, TTC32, SLC12A9, MPZL3, TTC22, WDR83OS, LOC731275, HAUS7, BCAP29,
C17orf75, KIF27, AARD, TSPAN15, BNIP3, CEACAM21, SLCO4C1, PTMA, ZNF740, HACD4, STAP2, KIF5A, GAREM1, MLLT1, PIAS4, SETD6, EMX1, BACE2, DCAF10, TEKT4P2, YBX1, DMRTA2, ZNF75A, H2BC15, SORT1,
TM9SF1, MIR3687, BOLL, UNC13B, CCNK, SH3BGRL3, BCL2L1, SNORD36B, LOC100505678, ZFYVE28, H2AC16, TMTC2, LOC153684, RPRD1B, MAPRE3, RASA1, ZNHIT1, ARMH1, ZDHHC14, DNAJC10, RPL23AP53, PARP9, C19orf38, NME9, ID3,
CORO1B, CARMIL3, PYCR1, POLG, ZCCHC2, AAR2, FAM13A, SNHG4, XKRX, MIS18BP1, UAP1L1, LOC286190, CEP44, FRMPD1, DPY19L2, CAMK2D, NOS1AP, RUSC2, SNORD38B, BMS1, SMTN, COX15, VPREB3, LINC00466, SLC16A10,
ARMC6, PCDHGA1, TMEM181, ZNF880, SNRPD3, S100A13, LIG1, GORASP1, PCNX3, MYG1, TAF4, LIPH, MBLAC1, SHC4, NPL, CDC25A, CENPL, COBLL1, SERP2, PPCS, BACE1, SNORD49A, C3orf62, DOCK8, ZBTB18,
CAPNS1, CRTAP, ARID5B, EIF4G3, CIDEB, ZXDB, ATP6V1C2, CEPT1, PRR29, LOC340037, STK26, DDX55, AXDND1, GOLGA8B, LOC100507217, DHFR2, TPRN, ADAMTSL4, HTR7, MPC2, YTHDF3, ZNF717, SNORA13, RNF207, MIR3928,
SNORA6, FDXACB1, AHSA2P, HSF4, MYO1B, MTX2, KIAA1586, SLC71A2, POMGNT2, ADGRG5, PLEKHM1P1, DKK2, SYS1-DBNDD2, LRRC14B, PGPEP1, CASK, IGF2BP3, CAPS2, LOC550643, PIERCE2, CCDC171, DYRK3, F2R, ACIN1, PXDC1
